# RNA-directed DNA polymerase activity (GO:0003964)

Organism: Homo sapiens
Source: miEAA, GO Annotations indirect mature

microRNAs (32):
- hsa-miR-143-3p
- hsa-miR-7112-3p
- hsa-miR-193b-3p
- hsa-miR-512-5p
- hsa-miR-6740-3p
- hsa-miR-138-5p
- hsa-miR-1255a
- hsa-miR-3620-3p
- hsa-miR-532-5p
- hsa-miR-4733-3p
- hsa-miR-335-5p
- hsa-miR-1207-5p
- hsa-miR-1255b-5p
- hsa-miR-4323
- hsa-miR-6776-3p
- hsa-miR-181a-5p
- hsa-miR-3605-5p
- hsa-miR-346
- hsa-miR-3682-3p
- hsa-miR-6760-3p
- hsa-miR-3064-5p
- hsa-miR-422a
- hsa-miR-4712-3p
- hsa-miR-4770
- hsa-miR-6088
- hsa-miR-498-5p
- hsa-miR-1226-3p
- hsa-miR-197-3p
- hsa-miR-1266-5p
- hsa-miR-4758-3p
- hsa-miR-1182
- hsa-miR-3161
